Organism: Rattus norvegicus
Source: Gene Ontology annotations
Aspect: biological process
Further genes annotated only to more specific terms: 560
Evidence codes: IEA electronic annotation

Genes annotated directly: involved in, IEA (5):
- Cad (carbamoyl-phosphate synthetase 2, aspartate transcarbamylase, and dihydroorotase)
- Rrm2 (ribonucleotide reductase regulatory subunit M2)
- Rrm2b (ribonucleotide reductase regulatory TP53 inducible subunit M2B)
- Rrm2l1 (ribonucleotide reductase regulatory subunit M2 like 1)
- Tymp (thymidine phosphorylase)

GO term: nucleobase-containing small molecule metabolic process
The cellular chemical reactions and pathways involving a nucleobase-containing small molecule: a nucleobase, a nucleoside, or a nucleotide.
Identifier: GO:0055086
Synonyms: nucleobase, nucleoside and nucleotide metabolism
Parent terms: is a nucleobase-containing compound metabolic process; is a small molecule metabolic process
Child terms with annotated genes: nucleoside phosphate metabolic process (533); nucleobase metabolic process (39); nucleoside metabolic process (53); nucleobase-containing small molecule biosynthetic process (15); nucleobase-containing small molecule catabolic process (15)
